# abnormal intrinsic tongue muscle morphology

Organism: Mus musculus (genes given as human orthologs)
Source: Harmonizome dataset MGI Mouse Phenotype Associations 2023
Set type: phenotype
Association: gene-phenotype associations from phenotyping studies of knockout mice
Measurement: association by various assays depending on phenotype

any structural anomaly of any of the four paired muscles that originate and insert within the tongue, running along its length; these muscles alter the shape of the tongue by lengthening and shortening it, curling and uncurling its apex and edges, and flattening and rounding its surface; they include the superior longitudinal muscle, the inferior longitudinal muscle, the vertical muscle, and the transverse muscle (Medical Subject Headings)

Genes (4):
- DLX5 (distal-less homeobox 5)
- GAB1 (GRB2 associated binding protein 1)
- MET (MET proto-oncogene, receptor tyrosine kinase)
- GSC (goosecoid homeobox)
